Structure: umbilical artery embryonic part
Species: Mus musculus
Database: Alliance of Genome Resources curated wild-type expression
Identifier: EMAPA:16331
Parent terms: part of arterial system; part of umbilical artery
Child terms with annotated genes: left umbilical artery (2); right umbilical artery (2)
Aspect: anatomical structure

Genes expressed here (5):
- Acta2 (actin alpha 2, smooth muscle, aorta): (TS21, immunohistochemistry) PMID:19303107
- Igf2r (insulin-like growth factor 2 receptor): (TS15, RNA in situ) PMID:1319896; (TS19, RNA in situ) PMID:1319896; 1 more
- Kit (Kit proto-oncogene receptor tyrosine kinase): (TS17, immunohistochemistry) PMID:27389484
- Pecam1 (platelet/endothelial cell adhesion molecule 1): (TS17, immunohistochemistry) PMID:27389484; (TS15, immunohistochemistry) PMID:27389484
- Runx1 (runt related transcription factor 1): (TS15, immunohistochemistry) PMID:27389484; (TS17, immunohistochemistry) PMID:27389484

Further genes annotated to more specific terms (2):
- Ccn1 (cellular communication network factor 1)
- Cdkn2a (cyclin dependent kinase inhibitor 2A)
